Organism: Homo sapiens
Source: Harmonizome dataset TISSUES Text-mining Tissue Protein Expression Evidence Scores
Set type: tissue
Association: protein-tissue associations from automated text-mining of biomedical literature
Measurement: association by text-mining

Genes (150):
RGL2, GUSB, ZKSCAN5, RAPGEF1, RGL3, MYB, LSM4, PIGG, PSMD6, GOT1L1, DCHS1, PAGE1, MED6, MDH1, FOXL2, ITPK1, ANKS1B, UBIAD1, PCK2, GPT2, NPDC1, DCAF7, BOLL, NETO2, ABI3,
EIF3M, SERPINB4, SSNA1, RAB28, MANBA, MGAM, PCK1, KRT6B, FANCD2, MNT, CCNK, CYP4A22, GPT, PIF1, RPS16, MDH2, GLUL, TUBE1, CHIA, SERPINB3, NPTXR, MARS1, ELOVL5, TGM5, PRKCD,
PATE1, VPS11, IMPACT, CDH19, BCKDHA, FTL, FA2H, PPID, INS, SPRR1B, FTH1, PICALM, CYTIP, YBX3, NIPBL, NPY1R, CCNG2, LBR, GLUD2, STAP2, KIN, TMPRSS11D, MRPL49, CYP4A11, SPTBN1,
PTGS2, PARVA, PDP1, TES, SULT1A3, LAMC2, GATM, ACO2, CHMP2A, DPEP1, ALB, AIM2, RETNLB, SLC26A2, GLUD1, PC, ARAF, ABCA3, MRS2, DICER1, CYP2A13, LGMN, MPG, TMEM132D, MON1A,
ADH4, TARBP2, RNASEH2A, PRM1, BCKDHB, MECOM, A4GALT, AGL, THOP1, KLF10, COASY, HPGDS, BMP2K, ASNS, ARG2, SNCA, ADH1B, ABCG8, SREBF1, ALAS1, SIK1, AKR1C1, AHCY, KLK15, MSH2,
CBS, DECR1, ABCG5, SULT1A4, PAPSS1, TCF7, NDRG1, CSN1S1, PHGDH, CYP20A1, TCF7L2, PRDX6, DCXR, CAT, ACP3, APOE, GPANK1, AOX1, EPGN, GOLPH3, FADS2, LCP2, IFT122, FKBP4, EN1

Gene list: seed coat
The outer layer of a seed that is developed from the integuments of the ovule. (BRENDA Tissue and Enzyme Source Ontology, BTO_0001227)
